GO term: positive regulation of vascular associated smooth muscle cell apoptotic process
Species: Homo sapiens
Database: Gene Ontology annotations
Description: Any process that activates or increases the frequency, rate or extent of vascular associated smooth muscle cell apoptotic process.
Identifier: GO:1905461
Synonyms: positive regulation of vascular smooth muscle cell apoptotic process; positive regulation of VSMC apoptotic process; up regulation of vascular associated smooth muscle cell apoptotic process; up regulation of vascular smooth muscle cell apoptotic process; up regulation of VSMC apoptotic process; up-regulation of vascular associated smooth muscle cell apoptotic process
Parent terms: is a positive regulation of smooth muscle cell apoptotic process; is a regulation of vascular associated smooth muscle cell apoptotic process
Regulates: positively regulates vascular associated smooth muscle cell apoptotic process
Aspect: biological process
Evidence codes: IDA direct assay; IEA electronic annotation; IMP mutant phenotype

Genes annotated directly (9):
- ADCY10 (adenylate cyclase 10): involved in, IEA
- E2F3 (E2F transcription factor 3): involved in, IMP (part of cellular response to hypoxia; occurs in smooth muscle cell of the pulmonary artery) PMID:22886504
- MFN2 (mitofusin 2): involved in, IMP (part of cellular response to hypoxia; occurs in smooth muscle cell of the pulmonary artery) PMID:27640178
- MIR1-1 (microRNA 1-1): involved in, IDA (occurs in aortic smooth muscle cell) PMID:26166810
- MIR140 (microRNA 140): involved in, IDA (part of cellular response to hypoxia; occurs in smooth muscle cell of the pulmonary artery) PMID:27021683
- MIR24-1 (microRNA 24-1): involved in, IDA (occurs in microvascular endothelial cell) PMID:23774796
- PDCD4 (programmed cell death 4): involved in, IMP (occurs in smooth muscle cell of the pulmonary artery) PMID:28522568
- PPARG (peroxisome proliferator activated receptor gamma): involved in, IMP (occurs in smooth muscle cell of the pulmonary artery) PMID:28522568
- SOD2 (superoxide dismutase 2): involved in, IDA (occurs in smooth muscle cell of the pulmonary artery) PMID:27021683
